Organism: Homo sapiens
Source: ChEA3 tissue library, pancreas
Content: genes co-expressed with the factor in samples of this tissue

Co-expressed genes (300):
MYL12BP1, TRIM39, MTND5P35, MTND5P30, RTP1, APOBEC4, RP11-447H19.1, EEF1A1P2, SEPTIN14P4, POLR3F, RP11-111F5.6, RP11-397J20.1, RPF2P1, AC138517.4, HSPD1P10, GABRR1, ZNF209P, ANP32BP2, RP11-863K10.4, CTD-2568A17.1, RUNDC3B, SLCO6A1, CLCA3P, RP11-72B4.2, MEMO1P1,
MTND6P25, IGBP1P4, MYL1, AC010878.3, OR56A7P, PPIHP1, SUMO1P4, TATDN1P1, SCGB1D5P, ACTR3BP4, FRG1FP, TARDBPP1, PABPC1P7, UBE3AP2, RP11-389C8.1, RP11-19P22.6, RP13-539F13.2, USP9YP26, BRWD1P2, RP11-65B23.3, SPINK6, RPL21P3, KRTAP19-9P, MDH1B, NMD3P2,
RP1-276J11.3, LA16C-306E5.1, AC068287.1, RPS3AP33, IGLVIVOR22-2, RP11-222O23.1, AF238380.8, XBP1P1, MTCO1P4, RP11-467I20.5, NIFKP1, RP11-1109M24.7, TMT1AP1, RP11-266I3.8, RP11-571I18.2, BPIFB9P, RPL32P9, RP11-526I8.2, OR10R3P, RP11-822E23.3, GAPDHP45, RPL7L1P10, FAM180B, CST8, RP11-137P24.5,
OR4A16, IGHVII-74-1, DEFB105A, XXBAC-BPG34I8.3, OR1P1, BNIP3P32, CTBP2P1, OR9R1P, BOLA3P4, RP11-644F5.17, SLC9B1P3, OR4C12, RP4-560B9.6, RP11-143H17.1, RP11-64K12.1, MMP27, SLC6A13, MARK2P15, OR5BS1, CTF2P, RP11-390P2.2, TMPOP1, SPATA31C2, PLSCR2, VN2R3P,
YBX1P7, OR4C50P, AC066692.3, ART1, RP1-228P16.7, AC108039.3, ATP8A2P3, BNIP3P40, RP11-1006G14.5, OR9N1P, RP11-21I4.2, RP11-646J21.7, CTC-412M14.5, RP11-606M12.1, SEPTIN14P19, RP11-578F21.6, GRK7, CAB39P1, OR51G1, RP11-96K14.1, RP11-407P15.1, RP11-561O4.1, RP11-331H13.1, RP11-119H12.3, AC009091.1,
WI2-89927D4.1, CES5A, NPM1P49, RPL23AP64, DBIL5P2, RP11-637O19.3, RP5-1155K23.4, HMGB3P20, KRT8P30, RP1-199J3.5, AC243756.1, RP11-686D22.6, RP11-324H7.1, RP11-753C18.8, RPL30P13, CHRNA1, IFIT6P, TAF7L, RP11-351I24.3, RP11-1109M24.12, RPL23AP12, RP3-415N12.1, TAF9BP1, BPIFB2, RP11-162A12.3,
TIMM8AP1, CTD-2522E6.4, RPL21P54, RP5-930J4.5, RP11-106M3.5, AADACL3, HTR4, HMGB1P14, CTD-3145H4.1, RPS15AP5, RPSAP5, RP11-365O16.1, AC055876.1, C1GALT1P3, GH2, PRR13P4, DUS4L, ACRV1, ZNF211, RP11-745A24.1, PPM1D, CEP164P1, RP11-123C21.1, RP11-29O13.1, HMGN2P34,
RP11-29H23.6, THUMPD1P1, RP11-343C2.7, RSPH4A, FBP2, IQCB1, GJC3, CBX5P1, CLCN3P1, RPL21P44, RP11-894J14.5, ADGRG3, RARRES2P11, ANKRD61, MTND5P19, CTD-3236F5.1, PPIAL4E, UPF3AP1, RP11-1074O12.1, RP11-1099M24.8, CHRFAM7A, TMEM89, CNTNAP3P5, RP11-370B6.1, MARK2P4,
SLC5A8, ZNF603P, CTSLP8, DUX4L35, AGGF1P8, POC1B-GALNT4, DUX4L37, HMGN2P7, GPR25, APOC4, GOLGA8IP, RPS9P1, SLC25A6P2, AC002543.2, NF1P7, RP11-490K7.4, PCDHGB9P, CCDC158, WDSUB1, EXO5, C11orf91, CXADRP3, FFAR3, TRIM43B, DNAJB1P1,
RP11-677O4.4, HSPA8P15, TMEM39A, RAD21L1, RP11-479A21.1, GOLGA6B, GHSR, PHF24, RPSAP18, AP000619.5, BTC, RP11-810D13.1, TSPYL6, SNX4, CTD-2124B8.2, SP4, BMAL1, CHRAC1, ASMT, RFPL3S, LL0XNC01-240C2.1, AC019206.1, ANO4, TRMO, OR13I1P,
ACTG1P17, CTB-152G17.5, NDUFS5P1, RPSAP73, SCN2A, AL355480.3, PGPEP1L, LLFOS-48D6.2, TPK1, RPL7P4, RP11-64D22.1, SLC23A1, RP11-453N18.1, COX7B2, CLEC6A, CTC-559E9.13, PRDM10, RP11-885B4.2, FNDC7, TGM4, RPL36P2, RP11-597G23.1, RP11-267N12.2, RP1-191J18.65, GPR150,
ZBTB26, C8orf44-SGK3, ZNF541, DHX57, PABPC1P10, H2BW2, IGLL3P, SYCP2L, RPL23AP30, SCGB2B2, RP11-366M4.11, RP11-203I2.2, SC22CB-1E7.1, RIOK2, OR9Q1, GOLGA6C, RP11-15E18.5, ERICH6, TEX29, CORT, RP1-49C23.1, ELL2P1, C1orf105, MYNN, RPSAP67

Transcription factor: ZNF473 (zinc finger protein 473)
